TFCP2 (transcription factor CP2)
Homo sapiens, ChEA3, ARCHS4 co-expression library

Content: the 300 genes whose expression follows the factor's most closely across public RNA-seq samples

Co-expressed genes (300):
HNRNPA1, IGHD3-9, SMARCC1, HNRNPD, SMC1A, NAP1L1, SERBP1, EEF1A1, KRTAP5-14P, ELOCP4, TRIM60P10Y, NMTRS-TGA3-1, IGHD1-1, IGHD1-14, IGHD1-20, IGHD1-26, IGHD1-7, IGHD1OR15-1A, IGHD1OR15-1B, IGHD2-21, IGHD4-11, IGHD4-17, IGHD4-23, IGHD4-4, IGHD4OR15-4A,
IGHD4OR15-4B, IGHD5-12, IGHD5-18, IGHD5-24, IGHD5-5, IGHD5OR15-5A, IGHD5OR15-5B, IGHD6-13, IGHD6-19, IGHD6-25, IGHD6-6, IGHD7-27, IGHVIII-22-2, TRBD1, TRDD1, TRDD2, TRDD3, IGHD3OR15-3A, IGHD3OR15-3B, HNRNPA3, TSPY21P, HNRNPA2B1, ELOCP13, HNRNPU, YWHAEP2,
TSPY16P, CRIPTOP2, MTND3P3, RCC2, ELOCP9, XPO1, IGHD2OR15-2A, IGHD2OR15-2B, CDY8P, ANP32A, MTND3P20, NASP, ELOCP10, ELOCP34, PRC1, IGKV2D-36, PARP1, HNRNPA0, SALL2, PABPC1, CRIPTOP1, PBX2, IPO5, KHDRBS1, KDM3B,
SSRP1, USP9YP24, NPM1, QSER1, BRK1P2, ACTR2, PAICS, EIF3A, ELOCP17, SFPQ, SINHCAF, NONO, IGHVII-67-1, TARDBP, XRCC5, UBP1, IGF2BP1, LDHB, PHC1, ILF3, SYNCRIP, KDM1A, TAF15, MSH6, UBE2V1P7,
RBM12, TP53BP1, SP1, RBMY2UP, SSB, MSH2, LARP1, UBTF, PSIP1, GATAD2B, NUDT21, SEPHS1, SLC39A10, VRTN, BMI1, LSM14A, LMNB1, GLYR1, UBE2E1, KPNB1, YBX1, WDR82, PUM2, SUPT16H, MED14,
NEMP1, WDR75, HNRNPM, IPO7, BRWD3, TRIM71, RAP1BP2, SEMA6A, ABHD17AP7, WDHD1, ACVR2A, L1TD1, HNRNPH3, USP7, RPL22, HNRNPUL2, ANAPC1, CNOT1, G3BP1, SLC16A1, ZIC2, MORF4L1, LIN28A, SRSF1, CDC25A,
TUBB, PDE7A, CKAP5, SPEN, CBL, LRPPRC, ZMYM3, PTBP3, U2SURP, TRAPPC5, ELOCP11, ELOCP16, ELOVL6, NOLC1, GPC4, EIF4EBP2, EIF3E, SF3A1, MDC1, ENAH, CBX1, TMPO, HMGCS1, OGA, TOPBP1,
TNPO3, DNMT3B, RRP1B, PRPF8, TRIM28, LRRN1, CASC3, VANGL2, ARHGAP19, JARID2, NUP205, CENPO, CYP2S1, CHD4, CSTF2T, PHF6, CSE1L, COPG2, DHX9, SAE1, PAPOLA, HNRNPC, CAPRIN1, FUS, APEX1,
CBX5, RBM26, IMPDH2, DDX46, IGHV1OR16-2, RPS21P8, AGPS, SMO, EEF1G, EIF4G3, HMGB3, EIF3L, DDX42, ZIC5, U2AF2, DAZAP1, UNC119B, HSP90AB1, CA5A, PPP1CC, CCT8, CLK2, LARS1, HNRNPAB, CCT4,
SETD5, DDX17, SRRM2, RFX7, HCFC1, KRTAP2-5P, AGPAT5, NCAPD2, ACIN1, NUCLEOLIN, GAPT, HSPD1, TCF3, NLGN4X, CACHD1, EP300, METAP2, CAD, WHAMMP3, XPO7, SAFB, G3BP2, GNB1, USP44, USO1,
DDX3X, RPL4, BUB1B, PODXL, SLC7A3, TCP1, IGF2BP3, XRN2, WBP1LP1, HNRNPK, KPNA3, TMEM134, CELF1, UBE2K, RCOR2, BCAS4, NUS1, BCAS3, ADNP, RPS4X, MCM6, IGHVII-49-1, CLN3, DHX33, RPRD1A,
PCBP2, HOXB3, DNA2, SCAND1, RHBG, UTP20, SMG7, PGD, SET, NOB1, POLA1, MLLT10, ATP11C, RPL7, NFE2L3, RAD21, EIF4B, NDUFAF3, FTH1P3, CSNK2A1, OSBPL11, IGLV3-31, ZNF532, B2M, MDN1
